Organism: Homo sapiens
Source: Harmonizome dataset DisGeNET Gene-Disease Associations
Set type: disease
Association: gene-disease associations curated from genetic association studies
Measurement: genetic association by data aggregation from genome-wide association and other genetic association studies

Genes (64):
NQO1, IFNA13, FGF2, SLC11A1, XIAP, PTEN, IL2, CEACAM1, DAP, UPK2, ZNF35, WNT7B, CCND1, HTATIP2, CKS2, APAF1, ERCC2, SYN3, TAGLN, BIRC7, CDKN2A, S100A11, PAX5, S100A9, CDKN1B,
CD44, NFKB1, ABCB1, FGFR3, CDKN1A, SLC12A9, TM7SF2, EZH2, JAG1, S100A8, DAB2IP, XPC, HRAS, S100A4, APEX1, ANGPT1, BCL2, NOTCH1, CIB1, IFNA1, GSTM1, CCL2, MGMT, GPX1, FOXP3,
CASP9, IL6, FOSL1, NR1H2, ACTN4, IFNA2, ERCC5, VEGFA, CDH1, CDK2, TNF, IL22, TP53, TERT

Gene list: Carcinoma Of Urinary Bladder, Superficial
Link: https://www.disgenet.org/browser/0/1/0/C1336527
